Set: FLP(WBbt:0006828)
Species: Caenorhabditis elegans
Database: WormEnrichr library Anatomic Associations WormBase 2018
Set type: genes associated with an anatomical structure

Genes (35):
asic-1, bicd-1, cam-1, che-2, che-7, degt-1, dma-1, dsc-1, eat-4, egl-43, egl-44, egl-46, flp-21, flp-4, hpo-30, inx-7, let-60, lgc-53, mec-10, mec-19, mec-3, mec-7, ncr-1, nlp-69, npr-2,
nssp-76, oig-8, osg-1, osm-9, pdfr-1, tbb-4, unc-47, unc-62, unc-8, unc-9
